Set: CYP1B1-AS1
Species: Homo sapiens
Database: Enrichr library lncHUB lncRNA Co-Expression
Set type: genes whose expression correlates most with the named gene across public RNA-seq samples
Resource: https://amp.pharm.mssm.edu/lnchub/

Genes (100):
ABCC4, AFF4, ANTXR2, ARHGAP6, ASH1L, ATXN1, B3GALNT2, BICRAL, CALD1, CCDC186, CDK19, CDKL5, COL8A1, CPED1, CRISPLD2, CYP1B1, DENND4C, DMXL1, EDNRA, EFR3A, ELK4, FAT4, FHIP2A, FKBP5, FOXP1,
FYCO1, GOLGB1, GUCY1A1, HDLBP, HIPK3, HIVEP1, HLCS, IL1R1, JCAD, KCTD12, KIAA1217, LATS1, LNPEP, LPP, MALT1, MAP3K20, MIA3, NBPF19, NBPF20, NBPF26, NFKB1, NIBAN1, NOTCH2, OR2AE1, PALLD,
PARD3B, PARVA, PDE5A, PDLIM5, PHACTR2, PHF3, PLXDC2, RGPD4, RGPD8, ROR1, SCAF8, SEC31A, SEL1L, SETD7, SGMS1, SLAIN2, SLC30A4, SMAD4, SNTB2, SOCS5, SPDYA, STAM2, STEAP2, STON1, STON1-GTF2A1L,
STX17, SVIL, SYNPO2, TAB2, TAB3, TDRD1, TNS1, TRIP11, TRIP12, TUT7, USP17L11, USP17L12, USP17L15, USP17L17, USP17L24, USP17L30, UTRN, VCL, ZFHX3, ZFX, ZNF407, ZNF518B, ZNF613, ZNF615, ZYG11B
